Gene list: regulation of early endosome to late endosome transport (GO:2000641)
Species: Caenorhabditis elegans
Database: WormEnrichr library GO Biological Process AutoRIF
Set type: genes linked to the term through PubMed papers that mention both

Genes (16):
- arf-6 (ADP-ribosylation factor 6)
- cnb-1 (EF-hand domain-containing protein;Protein phosphatase 2B regulatory subunit cnb-1)
- daf-4 (Cell surface receptor daf-4;Serine/threonine-protein kinase receptor;receptor protein serine/threonine kinase)
- nhx-2 (Na(+)/H(+) exchanger protein 2)
- pbo-1 (EF-hand domain-containing protein)
- pbo-4 (Na(+)/H(+) exchanger protein 7)
- rab-5 (small monomeric GTPase)
- rab-7 (Ras-related protein Rab-7a)
- rei-1 (Guanine nucleotide exchange factor rei-1)
- ric-19 (Resistance to inhibitors of cholinesterase protein 19)
- rme-1 (Dynamin-type G domain-containing protein)
- rme-2 (EGF-like domain-containing protein)
- rme-6 (Receptor-mediated endocytosis protein 6)
- sma-6 (Serine/threonine-protein kinase receptor sma-6)
- tbc-2 (PH domain-containing protein)
- tbc-8 (Rab GTPase-activating protein tbc-8)
